Organism: Homo sapiens
Source: Harmonizome dataset CCLE Cell Line Gene Expression Profiles
Set type: cell line
Association: gene-cell line associations by differential expression of gene across cell lines
Measurement: gene expression by microarray

High expression (132):
- WDR25 (WD repeat domain 25)
- LRRN4 (leucine rich repeat neuronal 4)
- DCAF12L2 (DDB1 and CUL4 associated factor 12 like 2)
- SHB (SH2 domain containing adaptor protein B)
- MYRF (myelin regulatory factor)
- DAGLA (diacylglycerol lipase alpha)
- AFDN-DT (AFDN divergent transcript)
- LYPD6B (LY6/PLAUR domain containing 6B)
- OR2L13 (olfactory receptor family 2 subfamily L member 13)
- TAFA4 (TAFA chemokine like family member 4)
- ANKRD2 (ankyrin repeat domain 2)
- HOXA5 (homeobox A5)
- DSCAML1 (DS cell adhesion molecule like 1)
- LRRFIP1 (LRR binding FLII interacting protein 1)
- TMEM50A (transmembrane protein 50A)
- LOC100506082
- INTS4P1 (integrator complex subunit 4 pseudogene 1)
- PRR5 (proline rich 5)
- WDFY3-AS2 (WDFY3 antisense RNA 2)
- VCF2 (VCP nuclear cofactor family member 2)
- SLC25A29 (solute carrier family 25 member 29)
- GAL3ST1 (galactose-3-O-sulfotransferase 1)
- LOC388780
- PCDHA6 (protocadherin alpha 6)
- SLC39A10 (solute carrier family 39 member 10)
- THAP7-AS1 (THAP7 antisense RNA 1)
- IDH1-AS1 (IDH1 antisense RNA 1)
- RPAP2 (RNA polymerase II associated protein 2)
- DCDC2 (doublecortin domain containing 2)
- AKAP14 (A-kinase anchoring protein 14)
- CTNNAL1 (catenin alpha like 1)
- NKX2-8 (NK2 homeobox 8)
- M1AP (meiosis 1 associated protein)
- INSL3 (insulin like 3)
- KCTD19 (potassium channel tetramerization domain containing 19)
- DEPDC1B (DEP domain containing 1B)
- PTGES (prostaglandin E synthase)
- PJVK (pejvakin)
- LOC100507468
- PEMT (phosphatidylethanolamine N-methyltransferase)
- PEX14 (peroxisomal biogenesis factor 14)
- CAPZA3 (capping actin protein of muscle Z-line subunit alpha 3)
- PNPLA4 (patatin like domain 4, phospholipase and triacylglycerol lipase)
- SEC14L4 (SEC14 like lipid binding 4)
- TXNRD3 (thioredoxin reductase 3)
- IFNK (interferon kappa)
- PRRX2 (paired related homeobox 2)
- IER5L (immediate early response 5 like)
- DNM2 (dynamin 2)
- OCEL1 (occludin/ELL domain containing 1)
- DCAF12L1 (DDB1 and CUL4 associated factor 12 like 1)
- OR7D2 (olfactory receptor family 7 subfamily D member 2)
- ANO5 (anoctamin 5)
- NHS (NHS actin remodeling regulator)
- TERF1 (telomeric repeat binding factor 1)
- ANKRD31 (ankyrin repeat domain 31)
- TPH1 (tryptophan hydroxylase 1)
- GFAP (glial fibrillary acidic protein)
- ST6GAL2 (ST6 beta-galactoside alpha-2,6-sialyltransferase 2)
- LITAF (lipopolysaccharide induced TNF factor)
- BEGAIN (brain enriched guanylate kinase associated)
- SEPTIN9 (septin 9)
- STYXL1 (serine/threonine/tyrosine interacting like 1)
- SPATA33 (spermatogenesis associated 33)
- VPS36 (vacuolar protein sorting 36 homolog)
- LY6S-AS1 (LY6S antisense RNA 1)
- FAM90A1 (family with sequence similarity 90 member A1)
- TRNP1 (TMF1 regulated nuclear protein 1)
- NPRL3 (NPR3 like, GATOR1 complex subunit)
- NDUFB10 (NADH:ubiquinone oxidoreductase subunit B10)
- DPP10 (dipeptidyl peptidase like 10)
- BEX5 (brain expressed X-linked 5)
- IGSF1 (immunoglobulin superfamily member 1)
- KYAT3 (kynurenine aminotransferase 3)
- NUDT10 (nudix hydrolase 10)
- PCSK5 (proprotein convertase subtilisin/kexin type 5)
- JPT2 (Jupiter microtubule associated homolog 2)
- ATP5PO (ATP synthase peripheral stalk subunit OSCP)
- FGF18 (fibroblast growth factor 18)
- PRSS55 (serine protease 55)
- EPHA6 (EPH receptor A6)
- DEMA1 (DPM1 ER membrane anchor 1)
- LTB4R2 (leukotriene B4 receptor 2)
- USP9X (ubiquitin specific peptidase 9 X-linked)
- BTBD8 (BTB domain containing 8)
- CHD5 (chromodomain helicase DNA binding protein 5)
- HOXA3 (homeobox A3)
- L3MBTL1 (L3MBTL histone methyl-lysine binding protein 1)
- MSH4 (mutS homolog 4)
- SAXO1 (stabilizer of axonemal microtubules 1)
- LOC100506498
- RAB26 (RAB26, member RAS oncogene family)
- HMGN5 (high mobility group nucleosome binding domain 5)
- IGFN1 (immunoglobulin like and fibronectin type III domain containing 1)
- DNAJC22 (DnaJ heat shock protein family (Hsp40) member C22)
- DCAKD (dephospho-CoA kinase domain containing)
- ARMCX2 (armadillo repeat containing X-linked 2)
- LAD1 (ladinin 1)
- SLC37A3 (solute carrier family 37 member 3)
- AHCYL1 (adenosylhomocysteinase like 1)
- HOXA2 (homeobox A2)
- NUDCD2 (NudC domain containing 2)
- RNF145 (ring finger protein 145)
- NAT14 (N-acetyltransferase 14 (putative))
- ROBO3 (roundabout guidance receptor 3)
- NUDT7 (nudix hydrolase 7)
- GPRC5C (G protein-coupled receptor class C group 5 member C)
- RBKS (ribokinase)
- ANKRD19P (ankyrin repeat domain 19, pseudogene)
- GALNT13 (polypeptide N-acetylgalactosaminyltransferase 13)
- SPEF1 (sperm flagellar and cilia associated 1)
- CYTL1 (cytokine like 1)
- ASPHD1 (aspartate beta-hydroxylase domain containing 1)
- GPR31 (G protein-coupled receptor 31)
- TMEM51 (transmembrane protein 51)
- ATXN10 (ataxin 10)
- EMC9 (ER membrane protein complex subunit 9)
- BUD23 (BUD23 rRNA methyltransferase and ribosome maturation factor)
- TMEM266 (transmembrane protein 266)
- WNT2B (Wnt family member 2B)
- TMSB15B (thymosin beta 15B)
- CCNB3 (cyclin B3)
- KCNRG (potassium channel regulator)
- CASC2 (cancer susceptibility 2)
- PRR23E (PRR23 family member E)
- FBXL4 (F-box and leucine rich repeat protein 4)
- KCNIP3 (potassium voltage-gated channel interacting protein 3)
- FIG4 (FIG4 phosphoinositide 5-phosphatase)
- ECI1 (enoyl-CoA delta isomerase 1)
- DARS2 (aspartyl-tRNA synthetase 2, mitochondrial)
- RDM1 (RAD52 motif containing 1)
- ESD (esterase D)

Low expression (138):
- IGFL1 (IGF like family member 1)
- BFAR (bifunctional apoptosis regulator)
- FAM187B (family with sequence similarity 187 member B)
- DPP8 (dipeptidyl peptidase 8)
- STGC3
- PNLIPRP3 (pancreatic lipase related protein 3)
- PLXNA4 (plexin A4)
- METTL14 (methyltransferase 14, N6-adenosine-methyltransferase non-catalytic subunit)
- ZSWIM2 (zinc finger SWIM-type containing 2)
- GOLGA3 (golgin A3)
- LOC441179 (uncharacterized LOC441179)
- PPTC7 (protein phosphatase targeting COQ7)
- PDS5B (PDS5 cohesin associated factor B)
- CRYBB2 (crystallin beta B2)
- CCR9 (C-C motif chemokine receptor 9)
- SLC5A10 (solute carrier family 5 member 10)
- RACGAP1P1 (Rac GTPase activating protein 1 pseudogene 1)
- SPAG9 (sperm associated antigen 9)
- SP1 (Sp1 transcription factor)
- PER2 (period circadian regulator 2)
- ABCF1 (ATP binding cassette subfamily F member 1)
- SEC31A (SEC31 homolog A, COPII component)
- LOC644135
- CCT8L2 (chaperonin containing TCP1 subunit 8 like 2)
- LOC442028 (uncharacterized LOC442028)
- CPT1A (carnitine palmitoyltransferase 1A)
- CPLX3 (complexin 3)
- LOC340107
- FAM20B (FAM20B glycosaminoglycan xylosylkinase)
- CYP11A1 (cytochrome P450 family 11 subfamily A member 1)
- C22orf31 (chromosome 22 open reading frame 31)
- LTN1 (listerin E3 ubiquitin protein ligase 1)
- IGSF11 (immunoglobulin superfamily member 11)
- TRAT1 (T cell receptor associated transmembrane adaptor 1)
- LOC100505870
- PPP4R3C (protein phosphatase 4 regulatory subunit 3C)
- SMAP1 (small ArfGAP 1)
- MXD1 (MAX dimerization protein 1)
- CRYBB1 (crystallin beta B1)
- RNASE3 (ribonuclease A family member 3)
- SLC9A3 (solute carrier family 9 member A3)
- GABRR3 (gamma-aminobutyric acid type A receptor subunit rho3)
- LOC283856
- EBF3 (EBF transcription factor 3)
- CATSPERD (catsper channel auxiliary subunit delta)
- NUDT9P1 (nudix hydrolase 9 pseudogene 1)
- RIOK3 (RIO kinase 3)
- PDZD9 (PDZ domain containing 9)
- PPP1R3A (protein phosphatase 1 regulatory subunit 3A)
- SOX8 (SRY-box transcription factor 8)
- COL9A1 (collagen type IX alpha 1 chain)
- B2M (beta-2-microglobulin)
- PCGF3 (polycomb group ring finger 3)
- REXO6P (RNA exonuclease 6, pseudogene)
- LOC253573
- CCT7 (chaperonin containing TCP1 subunit 7)
- GHRH (growth hormone releasing hormone)
- VGLL1 (vestigial like family member 1)
- LOC100130548 (uncharacterized LOC100130548)
- LOC100505841
- RNASE2CP (ribonuclease A family member 2C, pseudogene)
- GABPB1 (GA binding protein transcription factor subunit beta 1)
- SBNO1 (strawberry notch homolog 1)
- LOC653160
- MMP12 (matrix metallopeptidase 12)
- ODF1 (outer dense fiber of sperm tails 1)
- REG1B (regenerating family member 1 beta)
- UBA6 (ubiquitin like modifier activating enzyme 6)
- EPB42 (erythrocyte membrane protein band 4.2)
- CD33 (CD33 molecule)
- TM6SF2 (transmembrane 6 superfamily member 2)
- BMP5 (bone morphogenetic protein 5)
- PLEKHM1 (pleckstrin homology and RUN domain containing M1)
- CST8 (cystatin 8)
- LOC400654
- CFAP299 (cilia and flagella associated protein 299)
- SPATA6L (spermatogenesis associated 6 like)
- H2AC4 (H2A clustered histone 4)
- FBXL16 (F-box and leucine rich repeat protein 16)
- STK24 (serine/threonine kinase 24)
- LOC100506731
- ANKRD33 (ankyrin repeat domain 33)
- FMO6P (flavin containing dimethylaniline monoxygenase 6, pseudogene)
- G6PC1 (glucose-6-phosphatase catalytic subunit 1)
- OFCC1 (orofacial cleft 1 candidate 1 (pseudogene))
- ACP5 (acid phosphatase 5, tartrate resistant)
- CBX8 (chromobox 8)
- TPPP3 (tubulin polymerization promoting protein family member 3)
- LOC100499489
- RPL13P5 (ribosomal protein L13 pseudogene 5)
- ZNF135 (zinc finger protein 135)
- MYF5 (myogenic factor 5)
- LOC100505782 (uncharacterized LOC100505782)
- DYNLT5 (dynein light chain Tctex-type family member 5)
- CYP3A7 (cytochrome P450 family 3 subfamily A member 7)
- HCRT (hypocretin neuropeptide precursor)
- ZMAT4 (zinc finger matrin-type 4)
- KDM2B (lysine demethylase 2B)
- ACTL9 (actin like 9)
- EML4 (EMAP like 4)
- WDR86 (WD repeat domain 86)
- ZNF677 (zinc finger protein 677)
- ROCK2 (Rho associated coiled-coil containing protein kinase 2)
- MRGPRX1 (MAS related GPR family member X1)
- TAS2R9 (taste 2 receptor member 9)
- ITIH4 (inter-alpha-trypsin inhibitor heavy chain 4)
- PIAS1 (protein inhibitor of activated STAT 1)
- ADAMTS2 (ADAM metallopeptidase with thrombospondin type 1 motif 2)
- HAPLN4 (hyaluronan and proteoglycan link protein 4)
- CXCL12 (C-X-C motif chemokine ligand 12)
- MGC34800
- GRIA2 (glutamate ionotropic receptor AMPA type subunit 2)
- OTC (ornithine transcarbamylase)
- AEN (apoptosis enhancing nuclease)
- ANGPTL6 (angiopoietin like 6)
- OR5P3 (olfactory receptor family 5 subfamily P member 3)
- AIP (AHR interacting HSP90 co-chaperone)
- FMN1 (formin 1)
- XIRP1 (xin actin binding repeat containing 1)
- NAALADL2 (N-acetylated alpha-linked acidic dipeptidase like 2)
- SLC13A5 (solute carrier family 13 member 5)
- SI (sucrase-isomaltase)
- VTN (vitronectin)
- SLAIN2 (SLAIN family member 2)
- LOC100506489
- RBM46 (RNA binding motif protein 46)
- ST6GALNAC2 (ST6 N-acetylgalactosaminide alpha-2,6-sialyltransferase 2)
- MOV10L1 (Mov10 like RNA helicase 1)
- NLRP6 (NLR family pyrin domain containing 6)
- ASGR2 (asialoglycoprotein receptor 2)
- TAS2R50 (taste 2 receptor member 50)
- IL1RAPL2 (interleukin 1 receptor accessory protein like 2)
- BAHD1 (bromo adjacent homology domain containing 1)
- DKFZp434L192 (uncharacterized protein DKFZp434L192)
- HMCN2 (hemicentin 2)
- ATP6V1G3 (ATPase H+ transporting V1 subunit G3)
- COL2A1 (collagen type II alpha 1 chain)
- SLC47A2 (solute carrier family 47 member 2)

Set: OC314
disease: cystoadenocarcinoma, low differentiated, papillary serous; G2/3 FIGO stage III c (Cell Line Ontology, CLO_0008231)
